Organism: Homo sapiens
Source: Enrichr library Rummagene transcription factors
Set type: gene sets mined from supplementary tables of open-access papers
Resource: https://rummagene.com/

Genes (22):
- ADSS2 (adenylosuccinate synthase 2)
- BCL6 (BCL6 transcription repressor)
- CACNB4 (calcium voltage-gated channel auxiliary subunit beta 4)
- DNTTIP2 (deoxynucleotidyltransferase terminal interacting protein 2)
- FOXD2 (forkhead box D2)
- GMPR (guanosine monophosphate reductase)
- KCNQ1 (potassium voltage-gated channel subfamily Q member 1)
- MAP3K14 (mitogen-activated protein kinase kinase kinase 14)
- MFSD2B (MFSD2 lysolipid transporter B, sphingolipid)
- MPHOSPH9 (M-phase phosphoprotein 9)
- NRG3 (neuregulin 3)
- PAQR3 (progestin and adipoQ receptor family member 3)
- RAPH1 (Ras association (RalGDS/AF-6) and pleckstrin homology domains 1)
- RECK (reversion inducing cysteine rich protein with kazal motifs)
- RUMY1 (regulator of UNG2 and MKLN1 interacting yippee protein 1)
- RUMY2 (RUMY family member 2)
- RUMY3 (RUMY family member 3)
- RUMY4 (RUMY family member 4)
- SLC19A2 (solute carrier family 19 member 2)
- SOX2 (SRY-box transcription factor 2)
- SPTLC3 (serine palmitoyltransferase long chain base subunit 3)
- YBX1 (Y-box binding protein 1)

Set: PMC10363146-41598 2023 38681 MOESM1 ESM.pdf-422-DPF3 DPF3
Study: PMC10363146
